Organism: Homo sapiens
Source: HGNC gene groups

Members (4):
EOGT, POMGNT1, POMGNT2, OGT

Gene group: O-linked N-acetylglucosaminyltransferases
Identifier: HGNC group 446
Parent terms: subgroup of Glycosyltransferases
